Organism: Homo sapiens
Source: Harmonizome dataset DisGeNET Gene-Disease Associations
Set type: disease
Association: gene-disease associations curated from genetic association studies
Measurement: genetic association by data aggregation from genome-wide association and other genetic association studies

Genes (72):
AAR2, ACADVL, ADNP, ALG12, APOC3, ARSD, ASCC1, ASXL1, ATP1A2, B3GAT3, CCN1, CHDH, CHM, CHST3, CLNK, COL11A1, COX8A, DSE, DVL3, F2, F3, F5, FANCI, FGF14, FLCN,
FLNC, G6PC3, GAA, GATA4, GATA6, GDF1, HNRNPK, HSPA9, IGF1R, LTBP4, MAP3K7, MED13L, MSX2, MTHFR, MYH6, NCAPG2, NF1, NKX2-1, NKX2-5, NNT, NONO, NOTCH1, NPPB, NSD1, NTF3,
P2RY12, PACS1, PEX26, PHGDH, PIGN, PIGQ, PLD1, PPP1CB, RAC1, RENBP, RPL11, SOS1, STAMBP, STAT1, TALDO1, TKT, TMEM94, TRRAP, TSFM, UBE2A, VWF, WDR35

Gene list: Foramen Ovale, Patent
Link: https://www.disgenet.org/browser/0/1/0/C0016522
